Organism: Homo sapiens
Source: DisGeNET, curated associations
Class: Congenital Abnormality

Associated genes (10):
- ACTB (actin beta): score 0.30; CTD; 1 papers
- ACTG1 (actin gamma 1): score 0.30; CTD; 1 papers
- FGD1 (FYVE, RhoGEF and PH domain containing 1): score 0.30; CTD; 1 papers
- HOXA1 (homeobox A1): score 0.30; CTD; 1 papers
- HOXB1 (homeobox B1): score 0.30; CTD; 1 papers
- PAX3 (paired box 3): score 0.30; CTD; 1 papers
- PAX6 (paired box 6): score 0.30; CTD; 1 papers
- CRBN (cereblon): score 0.30; CTD; 1 papers
- L2HGDH (L-2-hydroxyglutarate dehydrogenase): score 0.30; CTD; 1 papers
- SPRED1 (sprouty related EVH1 domain containing 1): score 0.30; CTD; 1 papers

Disease: Congenital neurologic anomalies
UMLS: C0497552
